# Plasma cell, Breast

Organism: Homo sapiens
Source: CellMarker 2.0
Tissue: Breast
Condition: normal

Marker genes (2):
- IGLC7 (immunoglobulin lambda constant 7): experiment (PMID 33950524)
- IGHA1 (immunoglobulin heavy constant alpha 1): experiment (PMID 33950524)

Cell Ontology: CL:0000786
Papers: A single-cell RNA expression atlas of normal, preneoplastic and tumorigenic states in the human breast. The EMBO journal 2021 (PMID 33950524)
